myocardium
Homo sapiens, Harmonizome dataset Phosphosite Textmining Biological Term Annotations

The middle and thickest layer of the heart wall, composed of cardiac muscle. (BRENDA Tissue and Enzyme Source Ontology, BTO_0000901)

Set type: biological term
Association: protein-biological term associations by occurrence of biological term in abstracts of publications describing phosphosite on protein
Measurement: association by text-mining

Genes (144):
MITF SRF MTOR PDIA3 KCNE2 YWHAH MCU MSN FYN PDHA1 HSPB6 TEAD4 PPP1R1A KCNN1 TEK EZR PRKCZ RPS6KA5 SMAD3 MAPK14 COX5B GSK3B GSK3A TNNT2 STAT1
PDPK1 EIF4G1 TEAD1 H2AX FABP3 COX7C FOXO1 ATP2A2 CACNA1D PTPN11 MAP2K1 C1QBP STAT5A POU2F1 SLC8A1 PRKAR2A NFKBIA PPP1R1B PRKAA2 ACACB TP53 CHUK AKT1 MLC1 RDX
MAPK3 AKAP9 IFI16 TNNI3 AGTR1 CACNB2 SLC25A4 CREB1 TRPC6 NOS3 FLNC KCNJ12 HDAC5 NKX2-5 SGK1 PPP1R12A GJA1 IRS1 PRKACA RPS6 DSP SLC4A3 MAPK7 TSC2 PRKCD
CRIP2 RYR2 KRT8 PPP1CA MAP4 IKBKB MYOZ2 BCKDHA COX4I1 ACACA LYN STAT3 FXYD1 PFKFB2 H3C14 PPP2CA TPM1 RAF1 NOL3 DES CYCS CRYAB MAPK1 GATA4 CACNA1C
DOK2 PTK2 TRPC3 ADRB2 KCNJ4 PRKD1 PLN CASQ1 SCN5A RPS6KA1 PRKCB MAPKAPK3 CHGA KCNA2 CASQ2 PRKCE CAMK2D EGFR SRC PKN1 RPS6KB1 BAD MYL7 PRKAA1 PPP1R14A
TTN MYL2 COX5A HMGN2 MT-CO2 ALOX5 RELA GJC1 JUN MYBPC3 PAK1 CAMK2A SDC4 PPP1R12B PRKAR1A SLC9A1 PRKCA MAPKAPK2 CKM
